cyclooxygenase pathway
Bos taurus, Gene Ontology annotations

The chemical reactions and pathways by which prostaglandins are formed from arachidonic acid, and in which prostaglandin-endoperoxide synthase (cyclooxygenase) catalyzes the committed step in the conversion of arachidonic acid to the prostaglandin-endoperoxides PGG2 and PGH2.

Identifier: GO:0019371
Parent terms: is a arachidonate metabolic process; part of prostaglandin biosynthetic process
Aspect: biological process
Evidence codes: IBA biological aspect of ancestor; IEA electronic annotation; ISS sequence or structural similarity

Genes annotated directly (4):
- PTGS1 (prostaglandin-endoperoxide synthase 1): involved in, IBA
- PRXL2B (peroxiredoxin like 2B): involved in, IEA
- PTGES3 (prostaglandin E synthase 3): involved in, IEA
- PTGS2 (prostaglandin-endoperoxide synthase 2): involved in, IBA; IEA; ISS
